GO term: beta-lactamase activity
Species: Sus scrofa
Database: Gene Ontology annotations
Description: Catalysis of the reaction: a beta-lactam + H2O = a substituted beta-amino acid.
Identifier: GO:0008800
Parent terms: is a hydrolase activity, acting on carbon-nitrogen (but not peptide) bonds, in cyclic amides
Aspect: molecular function
Evidence codes: IEA electronic annotation; ISS sequence or structural similarity

Genes annotated directly (1):
- DPEP1 (dipeptidase 1): enables, IEA; ISS

Genes annotated directly: enables, IEA (5):
- MBLAC2 (metallo-beta-lactamase domain containing 2)
- DCLRE1A (DNA cross-link repair 1A)
- DPEP2 (dipeptidase 2)
- DCLRE1B (DNA cross-link repair 1B)
- DPEP3 (dipeptidase 3)
